Maumenee syndrome
Homo sapiens, Enrichr library Rare Diseases AutoRIF Gene Lists

Set type: genes associated with a disease
Resource: https://amp.pharm.mssm.edu/geneshot/

Genes (11):
ABO BCR COL2A1 CRIM1 FGFR2 IQCB1 MAOA MAOB PTER PVR RPE
